intermediate coronary syndrome
Drosophila melanogaster, Alliance of Genome Resources disease annotations

Precordial pain at rest, which may precede a MYOCARDIAL INFARCTION.

Identifier: DOID:8805
Synonyms: angina at rest; anginal chest pain at rest; impending infarction; Myocardial Preinfarction Syndrome; myocardial preinfarction syndromes; Preinfarction Angina
Parent terms: is a coronary artery disease; is a Angina Pectoris
Evidence codes: IEA electronic annotation

Associated genes (31):
- Spn88Eb (Serpin 88Eb): implicated via orthology, IEA based on SERPINC1 (Hsa) | marker via orthology, IEA based on AGT (Hsa)
- Spn88Ea (Serpin 88Ea): marker via orthology, IEA based on AGT (Hsa) | implicated via orthology, IEA based on SERPINC1 (Hsa)
- Ance (Angiotensin converting enzyme): marker via orthology, IEA based on ACE (Hsa)
- Hmgcr (HMG Coenzyme A reductase): implicated via orthology, IEA based on HMGCR (Hsa)
- Spn55B (Serpin 55B): marker via orthology, IEA based on AGT (Hsa)
- Spn42Dd (Serpin 42Dd): implicated via orthology, IEA based on SERPINC1 (Hsa) | marker via orthology, IEA based on AGT (Hsa)
- Spn47C (Serpin 47C): marker via orthology, IEA based on AGT (Hsa) | implicated via orthology, IEA based on SERPINC1 (Hsa)
- Ance-2 (Ance-2): marker via orthology, IEA based on ACE (Hsa)
- Spn43Aa (Serpin 43Aa): marker via orthology, IEA based on AGT (Hsa) | implicated via orthology, IEA based on SERPINC1 (Hsa)
- Pten (Phosphatase and tensin homolog): marker via orthology, IEA based on PTEN (Hsa)
- Spn38F (Serpin 38F): implicated via orthology, IEA based on SERPINC1 (Hsa) | marker via orthology, IEA based on AGT (Hsa)
- fw (furrowed): marker via orthology, IEA based on SELP (Hsa)
- nec (necrotic): implicated via orthology, IEA based on SERPINC1 (Hsa) | marker via orthology, IEA based on AGT (Hsa)
- Trx2 (Thioredoxin 2): marker via orthology, IEA based on TXN (Hsa)
- Ance-4 (Ance-4): marker via orthology, IEA based on ACE (Hsa)
- Spn27A (Serpin 27A): implicated via orthology, IEA based on SERPINC1 (Hsa) | marker via orthology, IEA based on AGT (Hsa)
- Spn31A (Serpin 31A): implicated via orthology, IEA based on SERPINC1 (Hsa) | marker via orthology, IEA based on AGT (Hsa)
- Spn28B (Serpin 28B): implicated via orthology, IEA based on SERPINC1 (Hsa) | marker via orthology, IEA based on AGT (Hsa)
- ItgaPS4 (Integrin alphaPS4 subunit): implicated via orthology, IEA based on ITGA2 (Hsa)
- dhd (deadhead): marker via orthology, IEA based on TXN (Hsa)
- Akt (Akt kinase): marker via orthology, IEA based on AKT1 (Hsa)
- Spn53F (Serpin 53F): marker via orthology, IEA based on AGT (Hsa) | implicated via orthology, IEA based on SERPINC1 (Hsa)
- scb (scab): implicated via orthology, IEA based on ITGA2 (Hsa)
- Spn28Da (Serpin 28Da): implicated via orthology, IEA based on SERPINC1 (Hsa) | marker via orthology, IEA based on AGT (Hsa)
- TrxT (Thioredoxin T): marker via orthology, IEA based on TXN (Hsa)
- Spn28F (Serpin 28F): implicated via orthology, IEA based on SERPINC1 (Hsa) | marker via orthology, IEA based on AGT (Hsa)
- CG13473 (uncharacterized protein): marker via orthology, IEA based on TXN (Hsa)
- Spn28Db (Serpin 28Db): marker via orthology, IEA based on AGT (Hsa) | implicated via orthology, IEA based on SERPINC1 (Hsa)
- Ance-3 (Ance-3): marker via orthology, IEA based on ACE (Hsa)
- Ance-5 (Ance-5): marker via orthology, IEA based on ACE (Hsa)
- Acer (Angiotensin-converting enzyme-related): marker via orthology, IEA based on ACE (Hsa)
